# Abnormal cortical gyration

Organism: Homo sapiens
Source: Enrichr library DisGeNET
Set type: genes associated with a disease
Resource: https://www.disgenet.org

Genes (11):
- CEP152 (centrosomal protein 152)
- FRAS1 (Fraser extracellular matrix complex subunit 1)
- MLLT1 (MLLT1 super elongation complex subunit)
- DCX (doublecortin)
- OFD1 (OFD1 centriole and centriolar satellite protein)
- GRIP1 (glutamate receptor interacting protein 1)
- HYLS1 (HYLS1 centriolar and ciliogenesis associated)
- CAMTA1 (calmodulin binding transcription activator 1)
- LAMA2 (laminin subunit alpha 2)
- FREM2 (FRAS1 related extracellular matrix 2)
- GLI2 (GLI family zinc finger 2)
